Relations of Homo sapiens LINC00299 in curated interaction databases, through Pathway Commons

LINC00299 interacts with NR3C1 (BioGRID) [PMID 31182584].